mmu-miR-331-3p
Mus musculus, Enrichr library miRTarBase 2017

Set type: experimentally supported targets of a microRNA
Resource: http://mirtarbase.mbc.nctu.edu.tw/

Genes (15):
Aim2, Cmtm6, Eci1, Golga2, Hectd3, HLA-A, Lats1, Maoa, Nkain3, Nol11, Pi16, Slc17a8, Tbc1d8b, Tmx4, Trappc9
